Organism: Rattus norvegicus
Source: Reactome, Enrichment Map gene sets
Note: members projected from human orthologs

Genes (4):
- Casp8 (caspase 8)
- Il1b (interleukin 1 beta)
- Malt1 (MALT1 paracaspase)
- Pycard (PYD and CARD domain containing)

Pathway: CLEC7A inflammasome pathway
Identifier: 10186533
